Organism: Homo sapiens
Source: Human Phenotype Ontology gene annotations

Genes with this phenotype in their diseases (8):
- MEFV (MEFV innate immunity regulator, pyrin): Familial Mediterranean fever (ORPHA:342, frequent); autosomal recessive familial Mediterranean fever (OMIM:249100, 13/115); familial Mediterranean fever, autosomal dominant (OMIM:134610, 4/5)
- FAM111B (FAM111 trypsin like peptidase B): hereditary sclerosing poikiloderma with tendon and pulmonary involvement (OMIM:615704, 2/8)
- CCBE1 (collagen and calcium binding EGF domains 1): Hennekam syndrome (ORPHA:2136, frequent); Hennekam lymphangiectasia-lymphedema syndrome 1 (OMIM:235510)
- KIF11 (kinesin family member 11): Microcephaly-chorioretinopathy-lymphedema syndrome (ORPHA:2526, occasional)
- TNFRSF1A (TNF receptor superfamily member 1A): TNF receptor 1-associated periodic fever syndrome (OMIM:142680, 7/158); Tumor necrosis factor receptor 1 associated periodic syndrome (ORPHA:32960, very frequent)
- ADAMTS3 (ADAM metallopeptidase with thrombospondin type 1 motif 3): Hennekam syndrome (ORPHA:2136, frequent)
- FLT4 (fms related receptor tyrosine kinase 4): Milroy disease (ORPHA:79452, very rare)
- FAT4 (FAT atypical cadherin 4): Hennekam syndrome (ORPHA:2136, frequent)

Phenotype: Erysipelas
Increased susceptibility to erysipelas, as manifested by a medical history of repeated episodes of erysipelas, which is a superficial infection of the skin, typically involving the lymphatic system.
Identifier: HP:0001055
Parent terms: is a Inflammatory abnormality of the skin
